Disease: spastic paraplegia 84, autosomal recessive
Species: Homo sapiens
Database: GenCC gene-disease validity submissions
Identifier: MONDO:0030482

Genes (1):
- PI4KA (phosphatidylinositol 4-kinase alpha): supportive (autosomal recessive, Orphanet) PMID:34415322
